Organism: Homo sapiens
Source: miEAA, miRPathDB GO Biological process mature

microRNAs (2):
hsa-miR-29a-3p, hsa-miR-26a-5p

microRNA set: negative regulation of vascular associated smooth muscle cell apoptotic process
